Organism: Homo sapiens
Source: Enrichr library DepMap WG CRISPR Screens Broad CellLines 2019
Set type: genes whose CRISPR knockout reduces the fitness of a cancer cell line
Resource: https://depmap.org/

Genes (439):
AAAS, ABCG1, ABHD17A, ACAP3, ACD, ACOT12, ADSS2, AGAP2, AGBL4, ALX3, AMY2A, ANHX, ANKRD11, APC, APOC1, ARF6, ARHGAP9, ARHGDIA, ARHGEF7, ARID3A, ASB6, ASF1A, ASF1B, ASH1L, ATG9A,
ATP23, ATP5MC1, ATP6V0D1, AZIN1, B3GNT1, B3GNT4, BACC1, BAK1, BBLN, BICDL2, BIRC2, BPNT1, BPTF, BRAT1, BRD2, BRMS1, BRPF1, BTAF1, C11orf68, C12orf56, C16orf86, C4A, C6orf15, C8orf33, C8orf82,
CAND1, CARM1, CASZ1, CBLN1, CCDC43, CCDC78, CCNC, CCP110, CDC25B, CDC42EP2, CDC42SE1, CDK4, CEP55, CHAMP1, CHKA, CHLSN, CHRNG, CHTF18, CHTOP, CIT, CIZ1, CLDN6, CLPS, CLTB, CMIP,
CNTROB, COMMD5, COX11, CPT1A, CREBBP, CS, CSDE1, CTAGE9, CTBP2, CTC1, CTDNEP1, CTXN1, CUL7, CYB5R4, CYFIP1, CYP27B1, DCAF15, DDA1, DDN, DDX19B, DDX39B, DFFB, DHX29, DNAJB6, DNM1,
DOLPP1, DPF2, DPP7, DPPA3, DSCC1, DUSP8, EAPP, EED, EEF1D, EGLN2, EIF2AK4, EIF4EBP1, ESPN, ESR1, FAAP20, FADD, FAM186A, FAM193B, FAM89B, FBXO11, FBXO21, FBXW11, FCGR1BP, FIBP, FLII,
FNDC10, FOXA1, FOXC2, FOXK1, FOXL2, FOXN4, FSAF1, FZR1, GAL, GATA3, GFPT1, GID8, GLI4, GLS2, GML, GOLGA6B, GOLGA6L10, GOLGA6L6, GPIHBP1, GPR137, GPR61, GRHL2, GRINA, GSDMD, GTF2I,
H2AC14, H2AC17, H2AC18, H2BC10, H2BC12, H2BC15, H2BC18, H2BC21, H2BC3, H2BC5, H3-3B, H3-5, H3C1, H3C2, H4C15, HAPLN2, HCFC1R1, HCN2, HCRTR1, HEXIM1, HIPK1, HLA-A, HNRNPA0, HNRNPCL1, HOXC6,
HRAS, HS6ST1, HSD17B4, IDH3A, IHO1, INS, INTS12, IPPK, ITGAV, ITGB5, KAT7, KCNA10, KCTD10, KEAP1, KHSRP, KIF18B, KIF20A, KMT2A, KMT2B, KMT2D, KRT17, KRT18, KRTAP19-3, KRTAP5-9, KRTCAP2,
LAMTOR1, LARP4, LCE1E, LCN10, LCN6, LCN8, LDB1, LIN52, LIN54, LINC02875, LLGL2, LLPH, LMAN2, LRRC24, LSM10, LST1, LTB4R2, LTBP3, LY6K, LYPD2, MAEA, MAFA, MAFK, MAP3K7, MAPK15,
MAPRE1, MARCHF5, MARCHF9, MARK2, MCRS1, MEAF6, MED13, MED27, MEMO1, MEN1, METTL23, MEX3A, MGAT1, MIB1, MIB2, MICB, MICOS13, MINDY2, MMP17, MOK, MPHOSPH6, MRGPRE, MSRB1, MTRNR2L6, MUC20,
MXRA7, MYG1, MZF1, NAA30, NAMPT, NAPRT, NCR2, NFATC2IP, NKX2-5, NME5, NRBF2, NSMCE4A, NUDT16L1, NUP37, NXT1, OBP2A, ODAD1, OGA, OGFR, OPA1, OR2A1, OR2T33, OR4F16, OR6C6, OR8A1,
OSBP, PACS1, PAK2, PALB2, PAQR4, PAQR6, PARP10, PCDHA4, PCNX3, PDCD6IP, PDE6B, PFDN4, PGBD2, PIERCE1, PIGH, PLAA, PLEC, PLEKHN1, PNISR, POLE3, POTEI, PPIAL4D, PPP6R3, PRKAG1, PRUNE1,
PTGES2, PUM1, PXN, PYCR1, QRICH1, RAB1B, RAB26, RAB35, RAB4A, RABL2B, RAC3, RAD1, RARA, RB1CC1, RDH10, RELA, REXO2, RFWD3, RHBDF1, RHEB, RHPN1, RND1, RNF123, RNF139, RNF31,
RNF5, RPL26L1, RPRD2, RSPH10B2, RUSC1, S100A11, SACK1H, SAMD4B, SAP130, SCRIB, SCRT1, SCYL1, SEPHS1, SERINC4, SET, SFXN1, SH3BGRL3, SH3BP5L, SHARPIN, SIMC1, SIVA1, SLBP, SLC16A3, SLC16A5, SLC1A5,
SLC25A25, SLC29A2, SLC35G6, SLC4A5, SLC52A2, SLURP1, SLX9, SMAGP, SMARCA5, SMUG1, SNX32, SPDEF, SPDYE1, SPHK2, STRA13, STUB1, SUDS3, SYVN1, TAB2, TADA1, TAF6L, TANK, TBC1D16, TBC1D22B, TBP,
TBX3, TCFL5, TEPSIN, TFAP2A, TFAP2C, TFPT, TIGD1, TIGD5, TM2D2, TMED10, TMEM201, TMEM240, TMEM63B, TMT1A, TNFRSF12A, TOMM70, TRAF2, TREML2, TRIM46, TRPS1, TSC22D2, TSPAN31, TSSK3, TSSK4, TTC14,
TUBA1A, TUBD1, TULP1, UBALD1, UBE2J2, UBE2Q1, UBE2Z, UPF3A, UQCC2, USH1G, USP14, USP17L5, USP19, UTP6, UVRAG, VCPIP1, VDAC1, WBP1L, WDR48, WDR83OS, YAP1, YIF1A, YME1L1, ZBTB12, ZBTB7B,
ZC3H10, ZC3H3, ZFP41, ZFP57, ZFTRAF1, ZNF133, ZNF174, ZNF24, ZNF335, ZNF469, ZNF506, ZNF629, ZNF696, ZNF728

Gene set: CAMA-1
